Gene list: Acute idiopathic polyneuritis
Species: Homo sapiens
Database: Enrichr library Rare Diseases AutoRIF Gene Lists
Set type: genes associated with a disease
Resource: https://amp.pharm.mssm.edu/geneshot/

Genes (118):
GAL, NOS2, CD80, KIT, ADM, AFP, CCL4, TLR4, IFNAR1, CD52, AVIL, CCR5, AXL, ITCH, PMP22, RHOA, FGG, ANG, CD4, CBS, HLA-DQB1, CD1A, HCRT, GLA, C5,
STAT3, SLA, CD14, CD68, SMS, CXCL10, ICAM1, PNP, CCR2, STAT1, TLR2, MAL, APCS, KY, CCL2, C2, CCS, NOTO, MTOR, STS, CD59, FOXP3, REN, TLE5, FRY,
RHO, BAD, PRKN, GSC, LGI1, GALC, CD5, MSC, CD40, BDNF, CD1E, HLA-DRB1, NGF, FAS, MARS1, ABR, ATM, MBP, IL10, GALE, CA2, TG, MAG, MUSK, CNTNAP2,
AGA, NAPB, HLA-B, CD19, TNF, AIP, S100B, POR, PML, NES, IL17C, IAPP, PALM, HP, C7, CCL5, TGFB1, IL18, CD86, MARCO, C3, BCR, APOE, ALB, POMC,
NFASC, POLE, CTLA4, CD28, C6, NODAL, CRP, GFAP, PTGS2, PDCD1, PTS, ABO, CIC, GPI, UNG, SRI, MIP, MIF
